Relations of Homo sapiens FOSB in MSigDB transcription factor motif sets, through Pathway Commons

FOSB has its expression controlled by AHR; ATF1; ATF2; ATF3; ATF4; CEBPA; CEBPD; CREB1; E4F1; FOXA1; FOXJ1; FOXO4; GTF2A1; GTF2A2; MAZ; MEF2A; PRRX2; RFX1; SP1; SRF; STAT3; TAL1; TCF3; TCF4; VSX1.